Set: PMC3093880__F8
Species: Homo sapiens
Database: Harmonizome dataset PFOCR Pathway Figure Associations 2024
Description: miR-122 and liver-related functions and diseases (Pathway Figure Optical Character Recognition, )
Study: PMC3093880
Link: https://pfocr.wikipathways.org/figures/PMC3093880__F8.html
Set type: pathway
Association: protein-pathway associations extracted from figures in published literature
Measurement: association by literature curation

Genes (21):
ALDOA, ARHGAP1, BCAT2, CDA, CLIC4, CS, FOSL2, FUT8, G6PD, GNPDA1, GYS1, MAP1B, MAP4, MMP7, PTPN1, PXN, SLC4A3, SLC7A1, TGM2, VIM, VPS4A
